spleen (part 1 of 2)
Homo sapiens, Harmonizome dataset HPA Tissue Protein Expression Profiles

A highly vascular ductless organ that is located in the left abdominal region near the stomach or intestine of most vertebrates and is concerned with final destruction of red blood cells, filtration and storage of blood, and production of lymphocytes. (BRENDA Tissue and Enzyme Source Ontology, BTO_0001281)

Set type: tissue
Association: protein-tissue associations by differential expression of protein across tissues
Measurement: protein expression by immunohistochemistry

High expression (502):
SIGLEC10, OLFML2B, CD300C, LYPD6B, TYMP, STK10, CD19, PRRC2B, PRDX1, LYN, STON2, HIC1, VPS9D1, ACTR2, TCF4, CAPZA2, LRRC20, GPR180, NUP107, RP2, FCRLA, ACADL, TLN2, ACTB, GRAP2,
WAS, MCF2L, AARD, MS4A4E, ARHGAP30, CD300LF, STRC, PLD3, CFAP44, GRK2, BLNK, LY75, GFRA2, PRTN3, KCNH8, PRKRA, P2RX5, VCAM1, CD5L, UBLCP1, PRMT9, COMMD1, SNX4, CD22, SH3BGRL,
ARHGEF1, CD2, CCL21, UBE2L6, PTS, CD7, CD72, SP4, CDKL3, IL2RB, CAP1, CD27, LIME1, ZFP62, TTC9, FGF21, PCDHB5, TCN1, SPI1, SELPLG, GALNT18, SKAP1, CD8A, CA5B, WNT4,
CD53, IL16, PIGS, UBOX5, GMIP, ACCS, LSP1, CD74, HERC1, PAN3, ITGAL, P2RY8, CD6, TSLIG1, B3GALT1, CD247, C9, TRIB2, LAT, PPP1R18, TTC21A, CD5, NUP205, BTK, ARHGAP45,
CAND1.11, PRKCB, ARHGAP4, RCSD1, SP110, ADAM15, CD180, DENND1C, TNFRSF13C, FRMPD3, IKZF1, TMEM52, PHLPP1, CD79A, TLN1, CD37, IRF5, FYB1, CXCR2, PTPRC, NCF1, CD33, SPINK6, FAM151A, MS4A1,
FGF18, CCDC62, CLEC2B, LCK, CDC42SE2, CDADC1, MYO1G, FMNL1, MIF-AS1, ARHGAP25, FNBP1, ICAM3, IL4I1, ROGDI, GIMAP4, SH3KBP1, GEN1, FGF13, ITGAX, APBB1IP, KCNQ5, TBX3, CYBA, ALDH16A1, ULBP3,
TTC8, CORO1A, PSMB10, DNASE1L2, BMP8A, STAG3, COL25A1, TEC, TPRA1, CRLF3, MMP19, HLA-DPA1, PLEKHO2, TBC1D2, BLK, SLC30A2, EVL, GZMH, ZBTB48, VRK1, SEC61G, HCLS1, PGP, LCP1, STAT1,
HBA2, TSGA13, SPATA12, LY86, MYO9B, SERPINB9, MST1, LRRC74B, CCR7, SP140, EVI2B, GREB1L, ABI3BP, CXCR3, GRAMD2A, MPZL1, HERPUD2, FOXP3, CD79B, EFCAB5, RUNDC1, VCF1, ZNF586, INPP5D, TGIF1,
TMEM160, CORO6, PLEKHA7, ZNF484, AP5M1, TPD52L2, ALOX5AP, PHKA2, PIK3R4, PTPRCAP, SPN, KLF17, CBL, PADI4, HLA-DPB1, PRF1, CD68, EFHD2, TREML1, SERINC1, SNX22, PTPN6, TNFAIP2, STX7, PRKAR1A,
APOBEC3G, SRGN, FAM76A, RNF11, RHOG, CYP2U1, COL4A1, DPH3, MYO1F, DOCK2, SIM1, PSD4, DOCK5, TCL1A, OR6P1, LAIR1, RNF182, LITAF, SCUBE2, CD4, SPIN1, SPIN2A, ZDHHC9, ATG16L1, PRG3,
HLA-DRB5, HCST, ABI3, NAT9, DEF6, IRF8, HLA-DMB, MTPN, IFI30, SALL3, SELENOH, TMEM115, ASAP3, RNF144A, WIPF1, APBB3, STRA8, E2F1, ZC3H13, ACSM3, CR1, CD3E, PRXL2B, CLEC4D, CD3G,
ANAPC15, CD83, SNX31, ZNF365, S100A4, PLCG2, PRKACB, LNPEP, SEPTIN9, CLCN5, RSPO3, SIPA1, CD69, FAM114A2, ITGBL1, MMP9, TRAPPC2, TCF7, ZGPAT, ROCK1, PTPN1, PI4K2A, RBP5, GRB10, CAPN13,
CACHD1, HOXB6, GPR84, PAQR5, PRMT7, FOXQ1, KIF26A, BCL9, PLCB2, SCIMP, FCN1, ZNF79, C1orf105, CEP57L1, RNF13, CCDC42, PEX6, CD226, SAMD8, TFAP2C, GPSM2, DHODH, RAB27A, TPH1, ATG2A,
ABRACL, TMEM145, KDM1A, ICAM1, LDHAL6A, NAMPT, PLXNA2, COTL1, MNDA, UGT1A6, OR4B1, RAD18, DISP2, CD163, OTOA, HRAS, FGF9, PLEKHG4, TMBIM1, PYCARD, LOC101929618, FGL2, LPXN, PGAP6, RUNX2,
CDV3, ADGRE5, FCGR3A, KBTBD6, EDC4, HSPA12A, CCR6, TMEM123, LOC101060835, FCAR, RGS4, LRRN4CL, GTPBP8, RSU1, CD300A, GPR18, TOR1A, SELL, HLA-E, SUB1, LPIN3, AJAP1, HLA-DOB, BIN2, HBA1,
ESS2, FOXN3, UFSP2, PSTPIP1, MCM10, DRD2, GSC2, PPP1R14A, SH3BP1, SEPTIN1, LBR, EFEMP1, MTTP, AAAS, MC4R, IQSEC2, CCDC87, ETS1, LEF1, CABP1, PYDC2, SYT4, SDHAF2, LAMTOR2, NUP54,
DCK, MICAL3, THAP12, CCL2, SLC30A10, ANKRD53, AIFM2, CD3D, TMTC1, ITGB2, C19orf84, NDRG4, GIMAP7, TNFRSF18, MSRB1, TWF2, TMX4, PROSER1, ZDHHC14, PARVA, CIITA, RPS6KA3, KITLG, PI4KA, UBASH3B,
COL20A1, PIK3AP1, MOSPD2, TRAF1, PACS1, CFAP53, LUZP2, IFITM1, CD40, PLAC8, LMBR1, CPNE7, NRG1, TRADD, BRWD3, STXBP6, ADGRG5, MEF2C, FXYD5, HVCN1, CD1D, PSIP1, IL18, BUB1B, MME,
PTPN5, PRSS23, CXCR5, GTPBP4, SSH3, HIGD1B, GRIK2, EXOSC5, OXSM, GJD3, SASH3, OR1S1, OR1S2, ARHGDIB, PIWIL4, CBR3, CCNA2, PRPS1, NID1, CNOT9, ZAP70, TMEM177, FLOT2, ST6GAL1, PACC1,
CDC20, FAM228B, HES6, CIBAR1, TTPAL, RIN3, TSPAN14, TOP3A, PTEN, SLC15A1, CAPN10, DPP3, ING1, HLA-DOA, EPB41L5, ENTPD1, RAB27B, P2RX2, RIC8B, RUFY1, DOK2, SLC1A7, CTSW, PHLDA2, IRF7,
B2M, MMACHC

Low expression (4551):
SKA1, RNF207, ZNF83, POLR3B, SBDS, RBFA, LRRC45, SUFU, SMCO4, EXOC6, VPS50, TNFAIP3, EFNA4, OSBP, RNF214, BAALC, CIP2A, ISG20L2, PSMB7, SLC9B1, PCIF1, FAM117A, TOGARAM2, NUDT12, SHISA5,
TRIM68, RHOBTB1, SCYL2, EXOC3L1, PLSCR5, CCDC15, PDZRN4, FREM2, ZNF620, HOXC5, EIF4H, CDC42EP4, GIGYF1, DENND1B, TTLL3, CNTD1, VSTM2A, ZC3H11D, KIF2B, NOL11, PCP4, PTDSS2, PLXDC2, RRP15, PMVK,
TMEM150A, POMP, ZNF704, LOC102724038, C22orf15, EFHC1, INTU, OXER1, GFM1, ALLC, PHF7, HIVEP1, PDS5B, DENND11, ETF1, EARS2, ATXN7L2, PKIB, AKT3, PEX13, MAML3, SERTAD2, ZNF830, DUSP10, CREBL2,
TRABD2A, TRABD2B, PPP1R21, KPNA6, VEGFD, RNF128, GABRA2, KANSL1, CPSF3, TMUB1, C19orf18, LOC100996342, IL15RA, TBC1D19, SLX4IP, PPP1R42, SCN1A, ITFG2, FAM9B, NBAS, LSM6, TEX13B, MMAA, BTRC, PRDM10,
LRRIQ1, PJA2, NEK5, KLHL26, ZNF75A, LZTS1, CLCC1, HNRNPDL, RAB14, GARIN1B, RASGEF1C, HMGCLL1, FXR1, RITA1, HYAL4, PRODH, USP44, RANBP17, METTL24, ATXN1, MPDZ, PIK3C2A, SAAL1, CECR2, ITIH3,
ARMC9, SRSF9, AUP1, WDR7, LRP5, LGALS3, RPL12, ARID5A, SURF2, PRORP, WASF3, ATP1B4, MPEG1, BNIPL, HOXC8, YJU2, ABHD13, ACER1, SGTA, DNAH10, ACBD3, DIMT1, NAB2, MLX, NAP1L5,
TFB1M, PPIP5K2, APOLD1, SLITRK5, POLR1D, DYNLRB1, SFSWAP, HAPLN3, ING5, BCR, F8, LINC01554, ZFAND1, PPTC7, ACOT6, ARHGEF28, OTOP3, ZC3H6, RALGAPA2, KDM6B, PCNX2, PSMD4, FEM1B, MAOB, MLF2,
LIPT2, PPP1R11, AMFR, ZNF287, TSLIG3A, DALRD3, SLC38A11, TMEM143, PITPNC1, CHLSN, CCNC, FOXP4, NUP155, TMEM61, OR2K2, NUBP2, PGPEP1L, LRMDA, NCAPD3, ERBB3, FAM3A, ASB6, IL20RA, SLC8A3, ZNF677,
DYNC2I1, SEPTIN12, CDPF1, UCP1, ENDOD1, ZBTB34, RFPL4AL1, RFPL4A, ASPSCR1, SAXO6, XRN1, PROZ, ECT2L, GABRP, MAMDC4, WDR24, DMTF1, CLDN15, IKBIP, ANKRD20A2P, ANKRD20A4P, ZNF570, TRIM67, PRKAB2, DEXI,
TSPYL4, SLC18A2, BICDL2, PPHLN1, PLXNB1, CCDC170, BSPH1, SS18L1, ATP6AP1L, DDX27, ODAD1, WDR26, IFNLR1, MROH9, IL1R2, ACAT1, EDEM2, LMO4, REEP5, CARMIL1, OSBP2, ZNF518B, MMP26, UNG, NUP88,
NOA1, FAM53C, LY6G6F, LRRC57, EMC1, TAPT1, QARS, LCMT2, TAS1R1, SUSD2, ATP11B, AGL, SURF6, GNAT2, ARMC1, LINC01555, ALOX5, NRBP2, SPRY2, LOC100507670, EFNB1, CCNY, CCDC40, MTFMT, FBXO7,
SAMD14, SLC38A12, AHSA2P, MGRN1, DKK3, UTP6, TIPRL, TNS4, CANT1, ASCC3, MGAT4D, DDHD2, FIG4, LRFN2, C19orf38, TNFSF13, TNFSF12, TNFSF12-TNFSF13, ANAPC13, C16orf96, LOC494141, NADK2, PXMP4, SHISA6, EVX2,
LCOR, ALAS1, PRR7, ZNF263, LOC100652824, SERPINB12, PPP1R14B, TJP2, ALG11, GIMAP6, ARHGAP15, FHIP2B, ANKZF1, NUDT14, NME6, PYROXD2, HESX1, DGKD, FAM131A, CENPL, IRF9, SORBS1, ADCK5, CALCOCO2, KCNJ2,
CATSPERB, FSTL4, MPZL3, DAAM1, PPIG, MSH4, HGSNAT, C6orf15, USP45, RSPH3, ITGA7, ZNF217, CCDC97, FMO4, FMC1-LUC7L2, WHR1, UQCRQ, NAF1, CRTAM, SMPD1, DCAF1, KLK14, ZSCAN16, WDR48, MATN2,
USP33, MED12L, ETV4, AAMP, RNF157, NAA35, TAF1A, UBXN10, PDZRN3, PDZD11, KLHDC8B, MEAK7, EML5, SMC1A, PROKR2, INTS14, LOC102723646, ABCD3, TIPARP, SUSD6, JAG2, LYPLAL1, TBC1D30, CLPX, SF3B5,
COX18, GUK1, MTF1, GRAMD4, AGRP, RCOR2, SEPTIN4, PRDX3, DDX24, ZAR1L, CEP350, BUD31, QTGAL, HNMT, SCD, GFI1, PDP1, GPR137B, CCN1, RHBDL1, C1orf162, REC114, LAMA1, TNFRSF10B, TRIP12,
TMEM196, PREB, ATRIP, GLTP, QRFP, ZNF839, ARID5B, USP13, NLRP7, NDRG2, HYLS1, PZP, DENR, PMFBP1, P3H2, PTPRQ, LSMEM1, KCTD13, IRAK4, ANKRD12, MRPL27, NMB, ZBTB45, PHF5A, CLASRP,
SPATS2, ST18, HSD17B7, HSPB8, KLK10, SMAD7, ODR4, SIL1, SOCS5, PLOD2, TESC, AGBL1, STEAP2, STK32C, DNAJB14, OSGIN2, CCDC185, VPS35, OTUD6A, SMC3, DDX46, NNT, CHRM3, SLC25A1, MIR637,
TNKS, BEND3, ADAMTS18, LOXL2, C6orf163, ZNF543, TTC31, CHID1, HADHB, CALCOCO1, MIR1-1HG, RAP1GAP2, FFAR4, JAG1, REDIC1, CATSPERT, MARCHF7, AHRR, NUDT22, GRIN2C, POLG2, SEMA7A, GLDN, EXOC1, CAPS2,
FAM174A, TP53AIP1, GLYATL3, FRY, PUS7, KIAA1614, CALCRL, TANGO6, YWHAQ, CYFIP2, CLCN3, SBF2, GBGT1, PHEX, CSRNP2, C1orf226, AXIN1, NRDE2, RAB34, EXTL3, NSMF, THEM6, SMG8, MORF4L1, RUSC1,
ISM1, HPS1, PEAK3, TCF25, OSER1, NOTCH3, ALKBH7, HNRNPUL2, EDEM3, PRKD1, CSNK1G3, TACC2, EGFL7, TMEM230, SBNO2, ZFYVE16, DPEP2, TATDN1, MACF1, POLE2, TMEM39B, LMNA, PTPRD, NFRKB, U2SURP,
TGM5, C11orf52, ABI1, TPH2, SLC22A25, ADAMTS10, RELL1, SPOPL, ARRDC4, TBPL2, SLC33A1, ZNF346, CST9, PHIP, FNIP2, FIP1L1, YPEL5, GJA9, TRAPPC6B, MFSD6, MYO1A, BOC, ARC, ZNF599, DDX42,
LRRK1, SACM1L, NOAZFP, TMEM87A, RASEF, DLX3, CTDSP2, RSPRY1, DOP1B, HECTD2, POLR2F, SCGB1D2, MCRIP1, TUFT1, GBP7, LRRC73, TIMP4, TDO2, DMAC2, MOB1A, MOB1B, UFSP1, CSNK1D, GPN1, ACSS3,
SPG11, TMEM38B, SH3GL1, ADM2, RSRC1, HDC, UNC93A, DNAJC13, USP28, CFAP157, TMPRSS7, NPY4R, DRG2, EXOC4, NRBF2, PPM1G, TBC1D22B, RANBP2, HEMK1, MYG1, YTHDC1, NMU, LINC02907, GPATCH4, MTPAP,
PUSL1, CWC27, TMEM107, SCARA3, ORC1, MAFG, CPN2, BPNT1, CCNI, ARPIN, MLXIP, PLEKHG5, TNPO3, MARVELD3, HNRNPR, ST13, S100PBP, PKD1L1, FASTK, FBXO33, AREG, CENPP, ARHGAP39, CHADL, GMDS,
ZNF420, CTNNB1, GTF2H1, ZSCAN9, AP1M1, SRP19, TNIP3, TRIM42, SRD5A3, NDRG1, SERAC1, ATXN2, TBL1X, WDR33, PDE6D, LOC102724054, DDX47, SIRT1, KIF13A, MARS2, ART1, RIIAD1, ALKBH2, MDH1B, ANAPC11,
STAU2, LRRC56, PXYLP1, NOPCHAP1, AGPAT4, SEMA3E, PCDHB1, KCNIP4, MICU2, WDR55, MAD1L1, MICAL2, CEP295, MKX, HPN, SCUBE3, AKT1S1, ZNF384, STK35, KPNA7, EGR3, GCC2, PARP6, ZNF417, ZNF512,
OTUD7A, ZMPSTE24, PPWD1, PRDM2, CRH, DOCK3, WDR45, TIGD6, EHBP1, RRAD, ADAMTS15, DYNC1I2, DRC5, MAST3, HECW1, POLR1B, IP6K1, DLEU1, CNTLN, ZNF250, CCDC68, ARFRP1, FBXW10B, MARCHF8, ATP5F1B,
SLC37A1, TMEM63C, CCDC160, PTCD1, ATP5MF-PTCD1, RPS6KA5, PCYT2, CLN5, ENTHD1, KASH5, NCOA1, INTS12, TICAM1, EEF1AKMT2, NKX3-1, ZBTB3, ANAPC16, PGS1, DHTKD1, PPIC, ACAD8, ODC1, MLPH, DUSP23, DSPP,
SOS2, CACNA1H, CETN2, ANTKMT, CRTC3, ATP8A1, UBE2E2, FTSJ1, CASC3, MAPK15, CMC1, SAMD3, MFAP3L, ENOX1, DBT, VWA2, WBP4, DCAF13, ASB5, CYCS, FAM167A-AS1, AZI2, ARHGAP12, ZNF326, SLC6A7,
TSLIG3C, C5orf58, DNAI7, ZNF16, AK2, DEUP1, TIMM10B, VMO1, SPART, NPFFR1, AASS, ZNF320, CSGALNACT2, AARS2, SIRPB2, API5, MLLT1, MAP3K11, RNF38, CAPN6, SLC16A14, FSD1L, MRPL47, CIB4, KCNK6,
AGAP2, HMGN3, ZBTB14, FNDC5, GTF3A, HAP1, TMEM151A, VPS37C, BAIAP2L2, RSPO1, FGFR1OP2, WHAMM, PHF3, SOX7, HEATR5B, PIP5K1B, NEURL1B, PYROXD1, MS4A7, TCF12, OPTC, FBXW8, PUM1, PDAP1, LARP7,
PROKR1, KCNS2, LRRC4C, MRTFA, WNT16, LOC100506713, SAMD15, IFT56, FAAP100, CCDC93, PGBD1, NASP, ZNF282, CYB5D1, ADGRF2P, CHRNA1, ZMAT2, CUTC, PRPSAP2, COPS5, KIF25, PDZK1IP1, PPP2R5E, MRNIP, MECR,
L1TD1, PACSIN3, TMEM67, MBOAT2, ABR, MMEL1, MOSPD3, KPNA4, IRF2BP1, CGREF1, NECTIN1, PTGR3, FAM53A, CCL17, MYF5, CDK5RAP2, DENND2C, CHML, GADL1, PUF60, DIRAS3, C10orf71, SCRN3, SLC14A2, TRAPPC2L,
SEC31B, TIMM50, TXLNA, GKAP1, PRRG4, IQCK, ATP1B3, RP9, TMC5, NOMO2, HTR7, ZRANB1, ESCO1, PRR16, COX7C, SLC12A4, PPIP5K1, PRTG, SERGEF, WDR31, POLR2C, SEMA3A, LELP1, C6orf62, CDC42EP2,
SOD2, GPX4, YOD1, TRIM33, FUNDC1, ZNF613, HSPA1B, ZBED10P, ARHGAP42, CLXN, METTL21A, CIAO3, TMEM245, PDIA3, SMYD2, ILRUN, PPP1R37, MIB1, IRAK1BP1, FAM20B, CLK2, DYRK2, CAMTA1, KRI1, NAPB,
RPS14, TUBG2, OBI1, MGAT5, NTF3, EEIG2, KIAA0319, ABCG4, LONP2, TMEM184B, GTPBP1, NUCB2, PCDH17, NDUFA12, C1orf116, ZNF296, ADGRG7, ERC1, BRCA2, DIP2C, TMEM116, CCDC27, GCAT, MAPKAPK2, NTAQ1,
APOL6, STARD13, DMAC1, MRPL3, SPIRE1, TBCK, FUOM, TRAPPC14, CXADR, MROH1, PDK2, PLEKHA5, CFAP161, GATD1, PALMD, TPT1, ITM2A, REV1, GCSAML, PRELID3B, RABAC1, STK32B, DDX41, OGT, FMO2,
DCAF4, RBM15, PRPF18, PLD6, PTK2, KIF13B, APCDD1, KAZN, TRAM1, BAIAP2, ALDH4A1, TMEFF2, FNDC3B, STYXL1, HTR2B, RASAL1, MTRF1L, CCDC85B, P4HTM, GTF2H5, RAB30, RPGR, C19orf47, ITPRID1, ANO3,
FILIP1L, TBATA, MED16, GLT6D1, GPX1, ZNF740, PSKH2, WDTC1, GIMAP1, PYGO2, SOCS1, TBC1D24, GPR156, UBE4A, GTPBP2, RIOK2, RIPOR3, MYCBP, LCORL, FSIP1, DRC7, PRIMPOL, ZNF438, CAMK1D, RFC2,
GPR50, MOCOS, SPINT1, AKIRIN1, C1orf54, TSPAN32, SKIC2, OVCH1, WFDC5, ZHX1-C8orf76, C8orf76, TIMMDC1, CTNND1, TBC1D8B, PPP1R27, RGS11, RTP3, HGS, FAXDC2, EXO5, NUFIP2, NT5DC4, COPB1, PTPA, WHRN,
CDCA5, SLITRK6, SAC3D1, TMEM156, TRAPPC6A, MED31, PLK4, FXYD3, AMZ2, RHOU, NIPBL, ENY2, COL10A1, C18orf54, GATA2, HACD3, MS4A6A, RANBP6, TLCD1, PTCH2, SCARF2, BTBD3, RAB32, SNAI3, FHIP2A,
EFR3A, BOLA1, PBRM1, CNNM3, TRIOBP, POGK, GPR142, CHTOP, MED12, STX19, GPR132, RPGRIP1, GANAB, RNF103, TEP1, SLC43A3, GPATCH8, CKAP2, GOSR2, CREB3L1, BNIP3, FAM153A, FAM153B, SPATA24, RNF135,
KIF7, MTG1, ZNF514, PITX3, PRAME, TPP2, NDUFV2, HARBI1, NUDT7, SETBP1, ACTR5, USP20, GLMN, LCMT1, SRR, ZSCAN31, TBCEL, INSRR, SPATA31D4, CSNK1G1, ZNRF3, UCMA, TRUB2, SUPT6H, TRPA1,
TBC1D14, CRADD, COA7, KLHL7, COX6B1, SSMEM1, ZNF7, GNL3, POU2AF2, PRICKLE4, SLC35A2, CRTAP, ZNF347, LSM12, MOS, VPS36, B3GNT1, CBR1, IRF2BP2, ZNF526, DRAP1, PIGH, BCLAF3, ZNF800, PLRG1,
VPS13C, SV2B, C9orf78, PLD2, GGT7, STX12, PCDH8, SUPT20H, TBC1D9B, ACOT13, RNF138, DUS2, RSL24D1, PPIE, CMC2, PTPRT, NMNAT1, MTHFD1, RPAIN, APAF1, TAPBPL, SCAND1, OSBPL11, TDRD10, CWH43,
SLC38A4, SASH1, ZNF10, NELL1, GYS1, PNPLA6, KCNE5, KAT5, OSMR, CCN2, TCHH, KCNA5, CIROZ, FAHD2A, ACOXL, ADGRG1, PITPNM2, ERMP1, COQ5, ZNF610, CD300LD, ZNF24, PMCH, FSTL5, CRPPA,
BCKDHB, MTFR2, BPIFB3, IDI1, HECTD1, CTTNBP2, MSI1, GDPD3, MNAT1, SUPV3L1, PIK3IP1, NDOR1, C3orf38, SYTL3, NGEF, RSKR, COA4, DTX2, ARMCX6, RBM14, FAM89B, CRY1, MTFR1L, PGF, ST6GALNAC4,
AP3B1, ZNF343, TP53I3, NUMB, ELOF1, ADH5, SMG1, RFC1, SNX10, OSTN, CAMSAP1, ARK2N, GFOD1, DEFB114, BRMS1, RTL6, DLGAP2, C11orf68, COX8A, PRODH2, FOXRED2, WDR12, NELFB, PDCL2, NREP,
MBD4, ACTL9, TENT5A, NRG4, SMC4, KATNAL1, SDF2, KCNIP1, CEACAM19, MANSC1, DOP1A, TIGD7, SYNJ2, ZNF507, PSMD14, ZNF300, TRIM60, ARAP1, ASS1, INPP4A, SOCS3, INIP, SLX1B, NSUN6, TBC1D25,
TBK1, COPB2, SMO, ENOSF1, MRPS18A, MINDY4, TRMT112, FAR2, BTAF1, FLVCR2, ZIC3, ANKRD27, TRIM3, FAHD2B, DOCK9, PGAP3, TPX2, GPR22, CRISPLD1, MAF, SENP8, SUN1, LINC02693, NUP43, MINDY1,
DNAJC21, MPST, MRPL4, IL7, CDC20B, ZNF665, SUGP2, TRAPPC1, MASP2, NDST1, ARL16, CISD1, QSER1, KBTBD8, CCDC178, PICK1, INAVA, RLIM, CALML3, MINDY2, GCNT1, BLTP2, RASSF4, PATL1, KCMF1,
CLEC2D, TPPP2, WDR11, AMN, MTX3, CCDC172, SAMD11, UTP18, USP47, BMERB1, ZNF329, MEGF6, HECW2, P4HA3, CPD, CCNYL1, CNBD2, CHD1, MND1, CAPN3, PLCL1, PMM2, ASPH, GABRB1, DTYMK,
HSPB2, IDH3G, KATNB1, GABRA4, KLF9, ARL8A, ZCCHC9, ZNF160, IQCB1, TFIP11, CIMIP6, NBR1, GRSF1, CDK5, MCAT, PCYT1A, STARD9, WIPF3, TRIM27, SLC29A1, HTR1E, KHDRBS3, LRRN1, ERI3, WDR18,
MOCS3, HOXA5, ZNF513, MCOLN1, TRIM71, DLGAP1, KATNA1, ASPNAT, MIF4GD, KCNG2, BORCS6, KANK1, TFRC, PAGR1, ATP6V0A2, PABPC4, VPS11, B3GLCT, MGAT4A, MTA3, ENTREP1, COPG1, CERS4, CHURC1, ARL11,
HSPA6, BTBD8, COG3, SPRY1, SIRT4, FAM91A1, NLRP4, NAALAD2, PLEKHJ1, IFNGR1, BORA, CPEB4, PRMT6, C16orf86, MYEF2, SLC9A7, FADS2, NEK8, NOL3, MT-CO3, TM9SF4, THEMIS2, MAP7, GPSM1, LZTS3,
TTC39A, ARL8B, RARB, COG8, HILPDA, SRRM1, ZSWIM6, TMTC2, ZNF90, TEDC1, PDPR, TMED5, ACSM5, SIK2, LYSMD3, HUS1, ST3GAL6, HK2, CCDC150, TRIM43, PIK3CD-AS1, NUAK1, F7, NPIPA5, NPIPA7,
NPIPA1, NPIPA3, C5orf63, CRBN, CXXC5, FGF3, ACTR6, BCL2L12, RPL10A, METTL8, GAS1, MMP14, FLRT3, SPDYC, ITGA11, SNRPD3, EXTL1, CLEC16A, CBR4, PHACTR4, RPRD1A, NOL8, GLT1D1, BTN2A1, UBA52,
XPO1, TAF12, ZNF844, FXYD1, PRDM14, IER3IP1, VWCE, DIDO1, ZNF777, ARMC8, TKT, PNPLA8, GABPB2, TSPAN12, PRXL2A, ZFHX2, TMEM39A, RGMA, SIKE1, P2RX4, PHLDB1, PIGQ, B4GALT7, SUMO2, ERLEC1,
PDE12, PPP4R3A, NFATC4, USP37, MAP10, FASTKD3, TTC14, TIGD3, BMX, MCPH1, NECTIN3, ITIH5, MCM3AP, C21orf91, YIPF2, LRRC74A, KHSRP, AGPAT5, KLHL35, RNF40, ITM2B, BFSP1, HAUS5, NHS, LAMA4,
SMN1, GET3, PLCD3, TUBGCP2, ECHDC3, TCF7L2, INTS4, RNF14, ZFHX4, LATS2, NSUN7, EHF, MAST1, PCLO, CASP4, MBD6, CDH20, STOX1, DVL2, AKAP11, HDDC2, CHST7, POLR3A, FIBP, SLC29A3,
ZNF3, TRIM49C, CCKAR, CCDC47, ATP1B1, COIL, NELFE, LOC102723962, ZNF780A, ZNF780B, KCTD4, MRPL24, CD101, PFDN2, FSD2, NEO1, MFSD2A, TUT7, GMFG, GMFB, CLUL1, RPS21, FZD6, AJUBA, PCDHB10,
ODF2L, FNDC11, HIPK3, TICAM2, TMED7-TICAM2, NCAPG2, KRT73, ZNF701, AUTS2, XPO5, RIN1, SH2D3A, GNA12, EPHA6, GRM5, NDUFAF4, AFF4, FXYD2, FAAH, CEP15, UBR4, COL22A1, PXDNL, FSAF1, LRATD2,
ZCCHC4, ARMCX1, KEL, VPS37A, LIN7C, PIP4P2, GMPR2, ADGRL3, POLR2I, GRXCR1, PEMT, ANAPC4, FCSK, TEKT2, RALGDS, GTF2F1, IDH2, C5orf52, SENP6, TYW5, PRSS48, SLC8A1, RAB9B, SMPDL3B, TAB1,
LRRC4B, TMEM184C, KRTAP24-1, ATP5PB, SFXN5, DISP3, CELF3, ZFP90, STX2, KRABD1, FOXA3, FARS2, LGR4, LARS1, ZSCAN18, UBA5, ETFDH, CDK15, ARHGEF38, CEP89, RBM46, HMGCL, TMEM170B, BCAR3, NPHP1,
DNAAF4, TULP2, RPS6, PKD2L1, MARK3, SLC4A5, BBS5, CFAP20, THRAP3, ZNF502, SOWAHC, SYMPK, PIK3C3, AP1G2, MAST2, TRIM17, ERCC3, UBR1, MTCL1, SLIT3, LRRC26, SLIRP, CCDC28A, SLC25A33, C2orf80,
LRAT, CMAS, C3orf70, ARL13B, TTC19, SLC35D2, HPDL, TMEM231, GEM, PSMG2, OXR1, RFX1, CENPV, THRSP, ACADS, LRRC75A, DCTN5, DCXR, IFT74, HSD17B6, EXD2, GUCY2C, SNX12, KIAA1755, GTF2F2,
DDOST, EXOC3L4, PDGFA, TPR, RNH1, RAB28, TMEM120B, POM121L12, KLB, ARMC6, TJAP1, PPP1R10, C6orf58, ADNP, MAU2, SERINC5, ANKRD39, SLC12A2, EIF3B, TMEM74, HOGA1, C3orf62, CPT1B, C5orf34, GLCE,
PGGT1B, WDR59, VLDLR, MYCBPAP, SEPTIN10, GULP1, ANXA9, RPS6KB2, OTUD5, DZIP3, PLEKHM3, MRPS7, CDS1, JAK1, LAD1, TPD52L3, C11orf65, PPIL4, CBX6, CALM3, OR4K15, SPATA9, EIF4G3, OR51G1, DQX1,
DDB2, GORASP2, MB21D2, FCHO2, TFEC, SNX5, HOXB7, C1orf159, TADA1, SIRT5, TNFSF4, TECPR1, KLC4, DEFB129, GPBP1, ATXN3L, B4GALT6, KBTBD7, RANBP1, MORN4, SARNP, ZMYM2, FKBP14, TBC1D4, TSFM,
ACTN2, GPRC5B, TATDN2, URGCP, TBC1D8, NAT16, GPD1, SLX9, CHCHD5, TAF8, FGFR1, REXO2, GBE1, ZNF776, NOP53, NCAPD2, KLC2, DNAJC1, SH2D4B, TMEM161A, PDXK, CRYL1, KANK2, COG1, DDX60L,
CEACAM21, GP6, LAMTOR3, KIDINS220, PAX3, CBX3, MCMBP, ZBTB11, TSEN2, SLC25A37, PPP3CB, BMPR1A, TSPAN15, TRIM15, INPPL1, KRABD3, TPK1, XTBD1, DPPA2, MRPL1, SYT10, SUMO1, ALDH1L1, CYSRT1, LDOC1,
SH3BP5L, XYLB, CHST8, CCZ1, HSBP1, ECI2, DOLPP1, CDK7, MYO5B, THSD4, ZNF695, SHFL, MRPL51, TCTA, GREB1, VIPAS39, SFRP1, BEX2, BEX1, GABBR1, GMCL1, ATP5MGL, ATP5MG, LRP5L, CPNE8,
LACTB2, LRCH2, SNAPC5, CYB5R3, CHMP2A, DCDC2C, SDR39U1, NCR3LG1, LRRC1, HTRA2, RNF149, BAZ1A, SERPINE1, GJB1, MLYCD, OR7C2, SLC24A2, PKMYT1, ZNF124, NKAPD1, FYCO1, BORCS8, PLK1, NIBAN2, RNPEP,
KIAA1217, DENND4C, ANKRD37, ENTPD8, MIOS, WRNIP1, TSPYL5, AFG2B, MPHOSPH6, MINPP1, CBX4, PRELID2, LMAN1L, PCDH1, TESPA1, ZMYND8, ZNF45, ENAH, CAPN5, ZFP14, NTRK1, BCAP29, PIH1D2, B3GALNT2, TNFSF10,
GSX1, ZNF827, MARCHF4, DOHH, ARHGEF7, ABCA1, PTK7, NARS2, EFCAB14, MAP3K12, RAB22A, H2BW1, KIFC2, SEC16A, STXBP3, FAM149A, DMXL1, IVNS1ABP, PPAN, GOSR1, CLDN22, XKR6, PDCD6IP, ENTREP3, CLPB,
DHRS3, IRF2, SAP30BP, HSPB1, ALPK2, THAP2, EEA1, LRRFIP2, TTF2, NDE1, GSTK1, EDC3, MRPS31, R3HDM2, TMEM126B, PLEKHF2, EXOSC7, GIGYF2, UBE2M, SMAGP, GATAD2A, FICD, RFTN2, MYO6, DHX30,
SUGCT, LYG1, RALGAPB, LNX2, SCO1, MFN1, NMT1, FAT4, MYL5, RETNLB, SLC4A11, FBRS, IRF1, LINC02875, RBM48, USE1, TRAPPC3, LAMTOR1, XIAP, THOC1, STEAP1, SNUPN, EIF2B4, KRT23, THUMPD3,
WAC, BLTP3A, CLOCK, SDHAF3, ISCA2, TAF10, KPNA1, MRPS17, ZSCAN4, LRRC8C, PAOX, COPRS, PPDPF, RBM6, COL19A1, DBI, RPP14, AZIN2, MOGAT1, G3BP2, UQCC4, ZNF157, AFTPH, ZBTB9, ZDHHC3,
DIPK2A, TOM1L2, KCNJ5-AS1, TNFRSF13B, LCN8, ZNF790, ZNF200, SGSM3, HELZ, CMTR1, UTP4, IL22RA2, XAGE1B, LRRN3, FKBPL, PPAT, TMX2, BSCL2, SLC39A2, RTP5, SNTA1, FAM167B, IMMP1LP2, GOLGA2, DDX6,
LINC01565, CEP78, GATAD2B, TOP1MT, SNAI2, CHD3, ZNF174, GEMIN6, CDH12, POLR2D, MAPK8IP1, ATP5MC2, ZNF623, FLNB, CPZ, PSMB11, PKP4, ZC3H14, FAM47B, KRT24, SCRN2, RNF167, MSTN, ZBTB41, FBXO45
